# GTEx Heart 20-29 vs 60-69

Organism: Homo sapiens
Source: Enrichr library GTEx Aging Signatures 2021
Set type: genes differentially expressed between older and younger samples
Resource: https://gtexportal.org/

Up-regulated or higher (250):
ABCB5, ACHE, ACKR2, ADAMTSL2, ADCY2, ADGRE3, ADH1A, ADH4, AFAP1-AS1, AHSP, AIM2, ALAS2, ALB, ANGPTL5, ANGPTL7, ANKRD45, APOBEC3H, AQP2, AQP5, BDKRB1, BEND4, BLK, BMP10, BPIFB4, C16orf89,
C17orf107, CACNA1G, CCDC178, CCL16, CCL28, CCR4, CD19, CDKN2A, CEACAM3, CES1P1, CFAP96, CFH, CHMP1B2P, CHRDL1, CHRNE, CLEC17A, COMP, CP, CPEB1-AS1, CPLX3, CPXM2, CRACD, CRISP2, CTAGE11P, CXCL14,
CYP4F29P, CYP4F30P, CYP4F62P, CYP8B1, DACT2, DBH-AS1, DBX2, DIAPH2-AS1, DLX5, DNAH11, DNASE1L3, DUXAP8, EDA2R, EGFR-AS1, EMX2OS, ENPP7P4, ENTREP2, EPHA6, EPO, ERFL, ESM1, EZHIP, F12, FAM133A, FAM163B,
FAM216B, FAM81B, FGA, FGF23, FGFBP2, FMO3, FMOD, FOLH1, FRMPD2, GABRB2, GATA3-AS1, GDF10, GDF15, GDF6, GHRH, GLYAT, GOLGA7B, GRIN2C, GSG1L, GSTM1, H2BC18, HAPLN1, HBA1, HBA2, HBB,
HBD, HBM, HBQ1, HCAR2, HCAR3, HCN1, HLA-DRB6, HMGA2-AS1, HMSD, HNRNPA1P70, HNRNPMP1, HSD3B2, HSD52, HTR2A, HTR2B, IFNG-AS1, IGFBPL1, IL21R, ITGBL1, ITLN1, KCND2, KCNJ3, KCNK17, KCNT2, KLHDC8A,
KNDC1, LINC00299, LINC00648, LINC00664, LINC00968, LINC01133, LINC01239, LINC01748, LINC01819, LINC02384, LINC02544, LINC02593, LINC02891, LIPH, LMAN1L, LMO3, LMO7-AS1, LNC-LBCS, LNCTAM34A, LOC101926892, LOC101926964, LOC101928304, LOC105375166, LOC339260, LOC644135,
LOC646588, LOC730668, LRP1B, MAPK8IP1P1, MCOLN3, MS4A1, MTHFD2P1, MYBPHL, MYOZ1, NDUFAB1P1, NME8, NMRAL2P, NPFFR2, NPIPB6, NPPA, NR2F1, NR2F1-AS1, NRG1, NSUN7, NTS, NXF3, OIT3, OR2W3, OSTN, PCDH10,
PCDH10-DT, PCDHA2, PCK1, PCSK1N, PCYT1B, PENK, PF4, PI16, PKHD1L1, PLEKHH2, PODNL1, PPBP, PPDPFL, PPIAP39, PRELP, PRKG2, PRL, PROK1, PRRX2, PRUNE2, PTCHD4, PTPRQ, PURPL, RBM11, REN,
RIPK4, RPL13AP12, RPS16P4, RPS18P14, RTL3, RXFP1, SAMD11, SBK2, SCAT8, SERPINI2, SFRP2, SFRP4, SFRP5, SHD, SHOX2, SIX1, SLC4A1, SLC5A10, SLC5A12, SLN, SLPI, SNORA70F, SNORD14E, SOST, SPACDR,
SPATA18, ST6GALNAC4P1, STAB2, STRA6, STRC, SUMO4, TBC1D3D, TCEAL2, TMEM132E, TMEM92-AS1, TNN, TRHDE, TRIM58, TSPAN8, TTC3-AS1, TTR, UTY, VGLL2, VWDE, WASHC2EP, WASHC5-AS1, WDR64, WHRN, XG, ZNF365

Down-regulated or lower (250):
CPXM1, ADAM1B, TUBA1C, QRFPR, DDN, TECRL, SMYD1, MYL2, ALG1L1P, GRM1, CRIP3, MIR22HG, METTL21EP, CDIN1, CCL7, MYL3, ATP4A, ATP1B1, VWA7, DPP3P2, GABRA4, APOBEC2, MT1HL1, LOC100507516, IPO8P1,
TYRP1, DSP, PPP1R3A, SPMIP1, LINC01822, LOC392787, SLC5A1, SLC25A48, SLC6A10P, AKAP6, OPN5, LPL, DNAJA4, STYXL2, PFKM, TMEM38A, IL31RA, SPC24, POPDC1, MAP1LC3B2, SFTPA1, ZNF710-AS1, HADHB, CFAP61, C4orf54,
LRRC2, ABRA, SLC6A17, PLN, CA4, KBTBD12, UQCRFS1, TUBA4A, FHOD3, CPVL, MYADML2, CFL2, CSRP3, MTND6P22, ARG2, SFTPB, SLC38A8, GPR22, GABBR2, KBTBD13, PDHX, TPI1P2, DLK1, ACO2, EIF2S3B,
HERC2P5, ASB5, LINC01224, ALDH1B1, TUBA3C, STBD1, FHL1, HADHBP1, OVAAL, IRX5, CKMT2, LRRC8E, RPL10P9, IRX4, PTGDR2, CASQ2, RN7SL738P, DLAT, NIBAN1, GPS2P1, BDNF, LARGE1, EXO1, ANKRD1, PRRG3,
HTR3A, CAVIN4, HS6ST2, GOT1, TUBA3E, FBN2, GSDMC, ATP5F1CP1, SMIM22, EYA1, ERICH5, SLC38A1, CYCSP3, TTC39A-AS1, KLHL41, HAND1, DRC1, GUCA1C, BZW2, FREM2, MIR17HG, P2RX3, LNCOG, EDARADD, DLD,
SLC30A2, SEL1L2, CTNND2, STOX1, SCN1A, TENM2, NDUFS1, TRIM72, XIRP1, GRAMD1B, AIMP2, HSPA8P1, OGDH, MDH1, PAQR9, MAP3K20, LAD1, TPO, SPOCK3, CCL22, LOC283731, OXCT1, HOPX, PSMC1P1, CASQ1,
PDHA1, FHL2, HRH2, FYB2, SERTM1, MUC22, LPCAT3, RCAN2, ATP5F1B, RYR2, PLCL1, NRAP, UGP2, JPH1, PITX3, ACTN2, OR51E1, SMYD2, P2RX5, CDCA2, XRCC6P2, SLC22A7, PKIA, FABP6, CPN2,
RNF150, VTN, PGC, KLHL31, RAB15, TUBA3D, GCNT2, STRIP2, ANKRD2, ACTA1, CCDC63, ETNPPL, SUCLA2, FLNC, LPAR5, NDRG4, ABTB3, GALNT17, RPL10P7, KLHL34, PDLIM5, SH3GL2, FGF5, HOGA1, NPPC,
ECEL1, SVOP, IDH2, HPR, SMPX, PHACTR1, HSPB7, LOC105371730, SGPP2, LOC653653, NSG1, XIRP2, TCF24, CGA, ELF3, NPY6RP, PKP2, PGM1, KRT8P45, SYPL2, TBX10, SLC34A2, LMOD3, TRMT10C, C19orf81,
ABCC12, ERVMER34-1, GBE1, SP5, LINC01505, LIPG, PCDH7, KRT32, EIF5AL1, VHRT, ACAT1, RAD9B, MLIP, ST8SIA2, RPL3L, DUSP13B, SPTB, LINC02254, ASB12, CDK5R2, MYPN, BMP5, CXADR, CPNE4, ACAA2
